Gene set: PMC8168470-Table 5.xlsx-Casp-4 GSDMD up-GSE20366-interstin
Species: Homo sapiens
Database: Enrichr library Rummagene signatures
Study: PMC8168470, GSE20366
Set type: gene sets mined from supplementary tables of open-access papers
Resource: https://rummagene.com/

Labelled up (15):
- ALDOC (aldolase, fructose-bisphosphate C)
- ANXA4 (annexin A4)
- BCAT1 (branched chain amino acid transaminase 1)
- BID (BH3 interacting domain death agonist)
- CAPG (capping actin protein, gelsolin like)
- ECM1 (extracellular matrix protein 1)
- EEA1 (early endosome antigen 1)
- FGL2 (fibrinogen like 2)
- GSTO1 (glutathione S-transferase omega 1)
- IL18 (interleukin 18)
- LAMP2 (lysosome associated membrane protein 2)
- MMP9 (matrix metallopeptidase 9)
- NAMPT (nicotinamide phosphoribosyltransferase)
- NRP1 (neuropilin 1)
- SRC (SRC proto-oncogene, non-receptor tyrosine kinase)
